# positive regulation of miRNA catabolic process

Organism: Canis lupus familiaris
Source: Gene Ontology annotations
Aspect: biological process
Evidence codes: IEA electronic annotation

Any process that activates or increases the frequency, rate or extent of miRNA catabolic process.

Genes annotated directly (2):
- ZSWIM8 (zinc finger SWIM-type containing 8): involved in, IEA
- PNPT1 (polyribonucleotide nucleotidyltransferase 1): involved in, IEA

Identifier: GO:2000627
Synonyms: positive regulation of microRNA catabolic process
Parent terms: is a positive regulation of catabolic process; is a regulation of miRNA catabolic process; is a positive regulation of miRNA metabolic process
Regulates: positively regulates miRNA catabolic process
